Organism: Homo sapiens
Source: miEAA, GO Annotations indirect mature

microRNAs (233):
hsa-miR-4716-3p hsa-miR-3605-5p hsa-miR-6878-5p hsa-miR-3675-5p hsa-miR-128-2-5p hsa-miR-4679 hsa-miR-4330 hsa-miR-4789-3p hsa-miR-4794 hsa-miR-6513-5p hsa-miR-221-3p hsa-miR-183-5p hsa-miR-942-5p hsa-miR-138-5p hsa-miR-3148 hsa-miR-6793-3p hsa-miR-548c-3p hsa-miR-4306 hsa-miR-6877-5p hsa-miR-8089 hsa-miR-548ap-3p hsa-miR-543 hsa-miR-888-3p hsa-miR-3689a-5p hsa-miR-222-3p
hsa-miR-548f-3p hsa-miR-4430 hsa-miR-128-1-5p hsa-miR-548an hsa-miR-6769b-5p hsa-miR-628-5p hsa-miR-1286 hsa-miR-588 hsa-miR-548e-3p hsa-miR-21-5p hsa-miR-1255b-5p hsa-let-7i-5p hsa-miR-6826-5p hsa-miR-1185-5p hsa-miR-4700-5p hsa-miR-205-5p hsa-miR-10b-3p hsa-miR-3689e hsa-miR-6871-5p hsa-miR-215-5p hsa-miR-30c-2-3p hsa-miR-3163 hsa-miR-6788-5p hsa-miR-6805-5p hsa-miR-4758-3p
hsa-miR-548ac hsa-miR-6794-5p hsa-miR-5187-5p hsa-miR-143-5p hsa-miR-200a-3p hsa-miR-8085 hsa-miR-27a-3p hsa-miR-8485 hsa-miR-329-3p hsa-miR-4639-3p hsa-miR-4789-5p hsa-miR-548s hsa-miR-3189-5p hsa-miR-130b-5p hsa-miR-200c-3p hsa-miR-3169 hsa-miR-4278 hsa-miR-548az-3p hsa-miR-141-3p hsa-miR-26b-5p hsa-miR-181a-5p hsa-miR-548v hsa-miR-148b-3p hsa-miR-450a-1-3p hsa-miR-4667-5p
hsa-miR-940 hsa-miR-3153 hsa-miR-185-5p hsa-miR-16-5p hsa-miR-504-3p hsa-miR-6729-3p hsa-miR-4744 hsa-miR-302d-5p hsa-miR-30c-1-3p hsa-miR-564 hsa-miR-4484 hsa-miR-187-5p hsa-miR-6732-5p hsa-miR-511-3p hsa-miR-4659b-3p hsa-let-7a-5p hsa-miR-302c-5p hsa-miR-186-5p hsa-miR-32-3p hsa-miR-3679-5p hsa-miR-4441 hsa-miR-29b-3p hsa-miR-10a-5p hsa-miR-4643 hsa-miR-192-5p
hsa-miR-302b-5p hsa-miR-4270 hsa-miR-6893-5p hsa-miR-548ar-3p hsa-miR-4526 hsa-miR-142-3p hsa-miR-664a-5p hsa-miR-5582-3p hsa-miR-196b-5p hsa-miR-4253 hsa-miR-193a-3p hsa-miR-625-5p hsa-miR-4509 hsa-miR-6794-3p hsa-miR-548z hsa-miR-1197 hsa-miR-324-3p hsa-miR-3913-5p hsa-miR-34a-5p hsa-miR-1304-3p hsa-miR-1255a hsa-miR-92a-2-5p hsa-miR-603 hsa-miR-5699-5p hsa-miR-6754-5p
hsa-miR-6840-3p hsa-miR-3941 hsa-miR-23a-3p hsa-miR-4436a hsa-miR-23b-3p hsa-miR-548bb-3p hsa-miR-7155-5p hsa-miR-3123 hsa-miR-6825-5p hsa-miR-3652 hsa-miR-654-5p hsa-miR-3714 hsa-miR-541-3p hsa-miR-4668-5p hsa-miR-193b-3p hsa-miR-6808-5p hsa-miR-379-5p hsa-miR-3133 hsa-miR-9-5p hsa-miR-548t-3p hsa-miR-5011-5p hsa-miR-489-3p hsa-miR-6733-5p hsa-let-7g-5p hsa-miR-6731-5p
hsa-miR-320a-3p hsa-miR-1277-5p hsa-miR-3660 hsa-miR-548g-3p hsa-let-7c-5p hsa-miR-5000-3p hsa-miR-486-3p hsa-miR-362-3p hsa-miR-3135b hsa-miR-6499-3p hsa-let-7b-5p hsa-miR-939-5p hsa-miR-127-3p hsa-miR-520d-3p hsa-miR-26a-5p hsa-miR-6768-3p hsa-miR-4712-3p hsa-miR-125a-5p hsa-miR-4500 hsa-miR-6769a-5p hsa-miR-637 hsa-miR-4701-5p hsa-miR-7851-3p hsa-miR-190a-3p hsa-miR-605-3p
hsa-miR-619-3p hsa-miR-3175 hsa-miR-6762-5p hsa-let-7f-5p hsa-miR-6757-5p hsa-miR-891a-3p hsa-miR-4731-3p hsa-miR-211-3p hsa-miR-335-5p hsa-miR-6845-5p hsa-miR-122-5p hsa-miR-7-5p hsa-miR-3150a-3p hsa-miR-1913 hsa-miR-4435 hsa-miR-1182 hsa-miR-1283 hsa-miR-98-5p hsa-miR-548aa hsa-miR-548d-3p hsa-let-7d-5p hsa-miR-548a-3p hsa-miR-19a-3p hsa-miR-2392 hsa-miR-126-3p
hsa-miR-3622b-5p hsa-miR-5580-3p hsa-miR-3122 hsa-miR-6882-3p hsa-miR-5698 hsa-miR-4790-3p hsa-miR-3187-3p hsa-miR-6721-5p hsa-miR-6875-3p hsa-miR-3689f hsa-miR-466 hsa-miR-3689b-5p hsa-miR-1227-5p hsa-miR-135a-5p hsa-miR-4458 hsa-miR-6870-3p hsa-miR-1343-5p hsa-miR-6763-5p hsa-miR-124-3p hsa-miR-218-5p hsa-miR-8063 hsa-miR-4801 hsa-miR-4644 hsa-miR-6862-5p hsa-miR-6739-5p
hsa-miR-19b-3p hsa-miR-4659a-3p hsa-miR-512-3p hsa-miR-548h-3p hsa-let-7e-5p hsa-miR-410-3p hsa-miR-5693 hsa-miR-873-5p

microRNA set: regulation of cell adhesion mediated by integrin (GO:0033628)
